microRNA set: CAF-1 complex
Species: Homo sapiens
Database: miEAA, miRPathDB GO Cellular component mature

microRNAs (1):
hsa-miR-155-5p
